# mitochondria-associated endoplasmic reticulum membrane contact site

Organism: Homo sapiens
Source: Gene Ontology annotations
Aspect: cellular component
Evidence codes: IBA biological aspect of ancestor; IDA direct assay; IEA electronic annotation; ISS sequence or structural similarity

A zone of apposition between endoplasmic-reticulum and mitochondrial membranes, structured by bridging complexes. These contact sites are thought to facilitate inter-organelle calcium and phospholipid exchange.

Genes annotated directly (28):
- PDZD8 (PDZ domain containing 8): is active in, IDA PMID:31818884; IDA PMID:41512824; IBA | located in, IDA PMID:29097544; IEA
- BCL2L10 (BCL2 like 10): located in, IDA PMID:27995898
- ATAD3A (ATPase family AAA domain containing 3A): is active in, IDA PMID:39116259
- TMX2 (thioredoxin related transmembrane protein 2): is active in, IDA PMID:22045338; IDA PMID:41175374; IBA | located in, IDA PMID:31735293
- SERAC1 (serine active site containing 1): located in, IDA PMID:22683713
- ATG14 (autophagy related 14): located in, IEA
- PSEN2 (presenilin 2): located in, ISS
- ZFYVE1 (zinc finger FYVE-type containing 1): located in, IDA PMID:23455425
- TMX1 (thioredoxin related transmembrane protein 1): is active in, IDA PMID:22045338; IDA PMID:27502484
- PKD1 (polycystin 1, transient receptor potential channel interacting): located in, IDA PMID:41166294
- TOMM20 (translocase of outer mitochondrial membrane 20): located in, IDA PMID:23455425
- MBOAT7 (membrane bound acylglycerophosphatidylinositol O-acyltransferase MBOAT7): is active in, IBA | located in, IDA PMID:23510452
- CANX (calnexin): located in, IDA PMID:23455425
- RAB38 (RAB38, member RAS oncogene family): located in, IDA PMID:25767741
- BCAP31 (B cell receptor associated protein 31): located in, IDA PMID:31206022
- PSEN1 (presenilin 1): located in, IEA
- FATE1 (fetal and adult testis expressed 1): is active in, IBA | located in, IDA PMID:12865919
- EIF2AK3 (eukaryotic translation initiation factor 2 alpha kinase 3): is active in, IDA PMID:39116259
- TMEM41B (transmembrane protein 41B): located in, IDA PMID:30352685; IEA
- TOMM40 (translocase of outer mitochondrial membrane 40): located in, IDA PMID:31206022
- SELENON (selenoprotein N): is active in, IEA
- RAB32 (RAB32, member RAS oncogene family): located in, IDA PMID:25767741
- AHCYL1 (adenosylhomocysteinase like 1): located in, IDA PMID:27995898
- STX17 (syntaxin 17): located in, IDA PMID:23455425
- VPS13A (vacuolar protein sorting 13 homolog A): located in, IDA PMID:30093493
- ATG5 (autophagy related 5): located in, IEA
- ACSL4 (acyl-CoA synthetase long chain family member 4): located in, IDA PMID:23455425
- CLCC1 (chloride channel CLIC like 1): located in, IDA PMID:31653868

Identifier: GO:0044233
Synonyms: endoplasmic reticulum-mitochondrion membrane contact site; ER-mitochondrion membrane contact site; mitochondria-associated ER membrane; mitochondria-associated membrane; mitochondria-endoplasmic reticulum (ER) contact
Parent terms: is a organelle membrane contact site
